Organism: Homo sapiens
Source: ENCORI (starBase), predicted sites supported by Argonaute CLIP-seq

Targets (2619):
SCD5, ENTR1, SNX27, UBE2Z, TIPARP, TLNRD1, TNIP2, ZNF276, SIRPA, OSBP, MCL1, HIPK2, SUPT16H, AEBP2, CHST2, KCTD2, RDX, LZTS3, RUFY3, RCOR1, F2R, DNM1L, PLPP3, ATP6V0D1, ZBED11,
SLC31A2, NEDD4, RELN, PLA2G4F, AC068547.1, RGMB, SEC24A, TCEA1, NAP1L1, VPS37A, TSC1, SCD, MBNL2, CCBE1, RBM39, PURA, ZNF385A, ATP11C, ZBTB18, KLF3, AVL9, TRIM14, MAP3K20, PCP4, HMGB3,
SUDS3, GPBP1L1, KPNA3, DEPDC1B, COBLL1, ULK2, TMEM248, EYA4, C1orf21, MLPH, NLN, PDS5A, SMURF2, SIRAL2, CAPN7, PALS2, HDHD3, PRKCSH, SYNRG, RIMOC1, WNK1, XIAP, VOPP1, QARS1, SAMD10,
GRIN3A, CCNA2, TMEM184B, EXOC8, RAP2C, COMMD3-BMI1, ZNF618, KLHL12, NRCAM, ABCD3, AL365205.1, SETD4, TAOK1, VDAC3, PLAG1, MRPL28, XRN1, TP53INP1, SEMA6D, RPS6KB2, TMEM170A, PPFIA1, SLC4A7, SOX7, PLPP6,
SMIM8, MKLN1, MTARC1, TUBB2A, FOXP2, YWHAG, KLHL21, FGF2, PLEK, SEC23IP, NPAS2, FZD4, FN1, REV3L, GZF1, ARF3, AGPS, EIF2S2, CDK6, CD55, TMEM161B, ERC1, AGO3, STRBP, PKIA,
NXT2, HGSNAT, AIDA, PPP6R3, DPYSL3, ENC1, VIP, ADCY6, RASSF5, ATP2B1, AKIRIN1, XRCC5, SV2B, YPEL3, AKAP1, TSLIG3A, S1PR2, FAM234A, PEX19, GTF2E1, PCDH1, FRS2, PLPP2, KIF1B, DGKH,
PPIL4, SSH2, CIRBP, GALNT3, MED12L, SEC16A, CDC25A, ZBTB44, GRPEL1, POU3F2, ATF3, VASH1, CCNT2, TOB2, ATRX, CEPT1, CHERP, SOCS6, CNOT7, ABHD5, PDE4D, RNF40, MAP4K4, C19orf47, PPP1CA,
GCA, MESD, NUFIP2, UBE2W, NOLC1, EFNA3, AKR7A2, SRSF3, GM2A, BICRA, NDFIP1, ARPIN, TEAD1, APAF1, PPP4R1, ACVR2B, EMSY, SMAD2, RAB3IP, ZNF264, TBK1, ID4, KIAA1549L, DYRK1A, ZNF324,
AP3M1, FBXO34, CNOT6L, P2RX5-TAX1BP3, CDS2, PTAR1, UBE2G2, VPS4B, VPS41, NUAK2, TMUB1, SLC27A4, ZNF217, TOR1AIP1, ZNHIT6, KPNA6, SUMO1, MAP4K3, DNAAF5, CCDC59, NGRN, MMGT1, LIN54, LONRF1, CBX2,
TPP1, CTH, CREG2, DAP3, RIC3, JAM3, ZNF678, GPI, MXD1, DCLRE1B, AGTPBP1, NFIB, AC008581.2, BTF3L4, TBP, SCAF8, STBD1, SETX, BIRC5, DYNC2LI1, IREB2, DCAF7, CDK5R1, GALNT2, SEPTIN11,
POFUT1, RNF139, FSTL1, SMIM14, EMC8, CCDC82, NR2F1, DPY19L4, SYNJ1, FAT4, METAP2, MBIP, ANKRD40, KDM1A, EPAS1, DDX17, MARCHF3, GNG2, TASOR, ASPH, TDRP, H3-5, KIF3A, ZMYM2, TAF1A,
COL18A1, C1D, TRAPPC10, IGF2BP3, ZNF443, SLITRK6, MBP, SHH, PRDM2, ERP29, MRPL30, ATP9A, CREB1, SULT4A1, CSTF2, PELI1, KMT5B, TAB2, CHRAC1, NSD2, HSPA9, IQSEC1, LGALSL, DELE1, RBM48,
PDHX, FAAP100, PAPOLA, AAK1, NKX3-1, GNB5, SPRY4, MAPKBP1, NLGN4Y, ADAT2, COX8A, PLA2R1, CHKA, NKTR, IP6K2, CMPK1, AC231657.3, OTULIN, CXCL2, HAT1, MED15, NPM1, BCL3, HOOK1, CILK1,
DUSP22, LPCAT1, PHLPP2, BAX, MYO9A, KCMF1, NOL11, ATP6V1E1, GPAM, LSM12, ZFAND1, CNTNAP2, NOTCH2, KLF2, ANOS1, WSB1, NAA20, MYSM1, NR2C2, AGAP1, CANT1, MS4A7, RRP15, ACTA2, PODXL,
CCDC85A, NCOA7, CARM1, TLE4, SMARCAD1, ZMYM4, PPIP5K2, HNRNPLL, TMEM123, ZNF778, SERTAD3, ATP6V0A1, RESF1, SKA2, PXYLP1, SS18, ARHGAP26, CD276, SLC39A13, NAP1L2, MLLT10, HPS5, PA2G4, ANLN, AC253536.7,
CBX5, RBM23, BRI3BP, SFXN2, FAM168B, EPDR1, TNRC6B, SH3BP5, TRIM37, ACVR1, CACYBP, GGA3, ELOVL1, IMPA2, DDX1, PEG10, PEX5, AKIRIN2, BLTP1, OSBPL8, TRIM44, ELAVL2, TRIQK, SNAP25, NR1D2,
C3orf52, APLN, CORO2B, FEM1B, SLC7A2, PRPF38B, CRLF3, RC3H2, SLC19A1, CPOX, VAV3, AP2B1, CASD1, FADS2, ATXN7, MVB12B, SMG1, CYB561, CCNG1, MAD2L1BP, TIMM10, SRSF9, LONRF2, ELP2, ELF4,
SMC1A, RSBN1L, TAF4B, ZFAND3, DENND5B, SNX12, ADD1, SLC1A5, ELFN2, RPS6KC1, OGT, LAPTM5, TPM2, GOLT1B, ORC5, XXYLT1, KCTD10, MBD6, ELN, FBXW7, CHML, SLC25A22, ARFGAP2, PSME1, SREBF2,
SNX14, EFR3A, TTC17, AC068580.4, SLC30A1, MEF2C, GIPC1, SFSWAP, GATAD1, SP6, DGUOK, GPBP1, ERI2, IFNAR2, NEURL4, RAP2B, ITGA2, FOXK2, BACE1, EGLN1, MAGI1, ANKRD46, ANKFY1, AC069544.1, LIPT2,
NAV1, NCOA1, CALU, CISH, UBE2N, PPP1R12A, SLC35F6, ENTPD7, GINS1, CDK18, TNPO1, HSDL1, FBXO10, PLCXD2, SEC22C, HGS, LETMD1, RAB6B, PAH, FUBP1, ARPP19, AC046185.1, TBC1D9B, PPIG, ST3GAL6,
SLC9A6, KDM6B, EP300, XPO5, KHSRP, MAP4K5, ACTR1A, TRIB1, LMNB1, SELENOS, CLN6, CXXC1, TMX3, TMC7, PDS5B, UBE2F, SLC6A6, VCAN, FRMD6, SLFN5, KPNA4, TXNDC16, IFITM10, MAP2K4, PAQR5,
FOXO3, CDH24, EIF1AY, CACUL1, RNF24, MPZL3, RASA3, MBNL1, SEMA7A, WDR82, FOSB, LIN28B, ZBTB20, ANKRD12, PPP4R2, TMOD2, RNASE1, BRSK2, TMEM245, WASHC4, RAB23, FLRT2, MIS12, CCSER1, NR5A2,
CARF, UNKL, C1orf198, ADCY1, RAB27A, CARD8, DERL1, EIF2B4, TMED5, ZZZ3, CSF3, DDX3X, GJC1, UBR5, CTNNBIP1, MINDY2, YLPM1, STMN1, SOS1, TRIM71, SPATA2L, SRL, AP3D1, TICRR, RPL28,
AMOTL2, PWWP2A, PRMT9, MAN2A2, TGM2, PGAP1, PUS7L, CSNK1G1, DCK, CSNK1D, NIN, CDV3, LMNB2, STX6, KIAA0513, DNAJC12, SLC18B1, MRRF, AKAP6, PPM1B, KLHL31, RNF141, GTF3C4, ZBTB2, SRRM2,
IGSF3, PAX9, NDUFS7, SH3GL3, OTUD4, SNX30, GOLM1, ZNF106, DAG1, EIF5, TMEM39B, FIGNL2, ZXDB, SYNM, IDI1, PTBP3, NEK6, ZEB2, KBTBD8, MRPL32, NUDT16, WAPL, PARD6B, TULP3, GRB2,
U2SURP, CLCN3, DUSP5, MPRIP, LIMA1, HMGN1, VBP1, SLC35F2, ZBTB38, MEAF6, NAA50, OVCA2, DLD, SHB, OLR1, RNF19B, ELP6, FYN, JMY, ARHGAP5, RTKN2, HSP90AA1, WWC1, LRATD2, WTAP,
AFF1, EFHD2, PLEKHH1, RAB22A, TP53I13, ABCB10, CLDN3, PDPN, DIS3, PON2, TBKBP1, VANGL1, JRKL, GRIP1, HEATR5A, FZD3, PRR16, CACNB2, GNAS, MRFAP1L1, RRAS2, NCOA3, NUP58, HEG1, S1PR1,
SESN3, UBE2E3, TBR1, CROT, GLS, TMEM170B, LATS2, SIX2, MESP1, CNNM2, BCL7B, MN1, PGM2L1, SPTY2D1, C18orf21, TDP1, ZFP1, FMNL3, SLC9A1, NFKBID, LAMA4, MMAB, COA7, TEAD2, YY1AP1,
NAV2, CYP20A1, CNN2, MRPS25, CEP85L, EEIG1, MASTL, CANX, RAB10, BRPF3, LUC7L3, ZNF397, PHF3, PRKD3, DCLK2, HEBP1, AKAP11, TMEM167A, USP6NL, POLE3, FUT9, TF, MYO6, YWHAQ, EGR3,
GRIN2D, APC, RASSF3, FAM8A1, ZRANB1, SUZ12, ZFP36, EID1, ANGEL2, C6orf89, SLC16A1, KPNA5, LIFR, COL7A1, ZKSCAN1, TOB1, CBFA2T3, METAP1, RASL10B, PTPN3, PRKCD, AFAP1, HECW2, INSIG2, RORA,
MDFIC, SERINC3, OSBPL2, NPEPPS, GOLGA8B, SSRP1, SNX33, BHLHE40, FITM2, MCM4, ARIH2, WBP1L, GINS3, SERP1, WAC, USP31, PTTG1IP, GOLGA8A, UBE2D1, IDS, CDIP1, GALNT1, METTL16, FIGN, AP2M1,
HYOU1, CPEB4, SLC12A4, MMUT, CNOT1, GRIN2A, SLC25A11, FEM1C, FMN1, LIMCH1, DKK1, SCRN1, PAK1, LPGAT1, UBXN8, TFPI, AC008982.1, DUT, GNG12, UAP1, GSPT1, ATL2, SGPL1, GALNT11, ZNF516,
GNAI2, TIFA, LYSMD3, MAP3K7, RPIA, OSBPL3, AK2, RPS6KA2, SLC7A11, PEDS1-UBE2V1, APMAP, UBFD1, ZNF609, ZNF142, SPRING1, WNK3, EXOSC2, ERBB3, CCDC137, KLHL42, NTPCR, NEURL1B, SPARCL1, ALDH3A2, ST3GAL2,
TMEM65, KDM2A, AGRN, ZNF559, TEX261, ZNF100, F2RL2, INAVA, ADGRL2, ALG9, PPIL2, ASH2L, ADRB2, BCL2L1, PRPF4, CD93, EIF4G1, STIMATE, SERBP1, FAM169A, TM4SF1, PITHD1, ACER3, FBXO30, UBE2J1,
SZRD1, YWHAB, RALGAPA2, TMEM68, PIGK, PCYOX1, AGPAT3, GXYLT2, ATXN10, PKN2, KITLG, IL6ST, ZFHX3, TM2D3, PRKAA2, FOXP4, FAM174C, SHANK3, EGFR, MAP3K2, STK39, TMEM39A, JMJD8, SALL4, CEMIP,
PHF10, TBL1XR1, RNF41, MMS22L, SEC61A1, RELT, SLK, PSRC1, SFT2D2, NADK2, PRPF40A, ADCY2, DCUN1D4, BRD1, SIKE1, TP53BP1, TMA16, MRPL3, KIF3B, STIM2, DNAJC6, PRLR, PJA2, NAV3, PREX1,
CTTNBP2, KLC1, PIERCE1, APCDD1, JPT2, CLIP4, H3-3B, ZHX1, SELENON, PLA2G15, DNAJC7, ELAVL1, TSPAN6, MAD2L1, DNAAF9, PEAK1, POLR1D, THUMPD1, SCG5, SYNJ2BP, SLC35E3, IFNLR1, CTNND1, DBF4B, NRXN1,
ALG10B, SLIT1, MFHAS1, OS9, G6PC3, SCAMP3, RNF44, ORMDL1, ARHGAP32, TMEM35A, FAM53C, DDT, MAPK1, HYCC2, ZMYND11, MAFF, ST3GAL1, TP53I11, ROR1, DUSP18, NREP, MIGA1, BICC1, C1orf52, NCBP2,
ADAR, ENSA, BCLAF1, SMG9, F3, CCND1, CYB561A3, CCNL2, CACFD1, ZNF597, WDR18, ZKSCAN8, ERLIN2, STC1, TSC22D2, ABHD17C, SNTA1, BLOC1S2, PLK2, PTGFRN, LY75, GOT2, NEK7, MSL1, SLC15A4,
ZC3H14, PDXK, C19orf25, DIDO1, PDE8B, PHF13, PLCL2, ZNF664, TTYH3, OTUB1, DPY19L3, SOWAHA, BTG2, TNRC18, FAM117B, HLA-B, MTURN, FOXK1, SPATA13, CENPM, LBR, PPARG, MAN2A1, UBE2G1, PCMTD2,
CLDN12, UNC80, ABL2, DICER1, FBN2, ASXL1, ENO2, MKNK2, SMAD5, FSCN1, TMX4, ADGRL4, MED13, TRPS1, SPRYD3, GTF2H5, ABI2, KIF2A, EN2, WDR37, MEX3B, SFXN1, ALDOA, VAT1, PPP2R5C,
CCDC28B, DNAJB6, ZEB1, CAP2, NOB1, PMAIP1, NUP155, MARCHF6, RCBTB1, ORMDL3, TAF1, SEPTIN10, SLC39A14, RIOK1, PIK3R1, PBRM1, MLXIP, ARL5B, PEAR1, WEE1, PAQR4, NEU3, SCARB2, AC012254.2, PER2,
PPAT, NUP50, FAM219A, UBAP1, ARL6IP1, SRP19, ZSWIM6, MMD, SPCS1, HIF1AN, LBH, MRTO4, GANAB, RUNX1, LRRC58, L3MBTL2, PRRC2C, GATA6, SYN2, ST3GAL5, CXCL12, PRKCH, ATP13A3, ACLY, NAP1L5,
DMXL2, TMTC4, CDC42BPB, FBXO25, IL1RAP, IPPK, PNPO, SYP, FNBP1, BNIP3, CAMK4, LITAF, SORL1, GLCE, BCL2L11, CLUH, PCNX1, ADD3, NECAP1, ATXN2, TGFBR1, UBR1, SCAF11, ANP32B, UNC119B,
CALM3, TGFBR2, GFPT2, CELF1, TXN2, MMP16, RBFOX1, DAP, TMEM59, GIGYF1, RAC1, STRN, SCN1A, FAM76B, ADNP2, DLL4, FBXL16, ZNF704, LPIN2, UBR7, PNKD, CXCL16, QTRT2, CGN, TMT1A,
APEX1, ATP6AP2, PFAS, NR2F2, NRBF2, CEMIP2, RBM12B, RAB4B-EGLN2, TET1, ENPP4, LYPD3, ATAD2B, MZT1, SHISAL1, ARMCX2, STYK1, SLC16A9, SHE, PCDH7, NRARP, CALD1, NF1, RAD1, STK24, ZNF800,
C1RL, INSIG1, TPR, IGF2BP1, FAM168A, ARL13B, TARDBP, ABHD2, ZNF799, EHF, B4GALT3, SNRK, PFKM, MTHFD2, PPM1K, ZWINT, LRPPRC, CMC4, CALCOCO1, RNMT, ATXN2L, ACTR2, SNCG, OAS2, BMP2K,
LFNG, RAB5B, C22orf39, BCORL1, MAP3K12, CHDH, ZER1, ZNF792, MRPL43, ATXN1, DNER, CLK1, MAP1B, MTMR4, NDRG1, OTUD3, TIRAP, AKT2, TIMCC, ARHGEF7, SLF2, SPTLC2, ETF1, PAIP2, DAZAP2,
PPP1CC, MSRB3, CIAPIN1, RBM25, SLC30A10, C1GALT1, MARCHF1, SV2A, ZFYVE1, CCT5, BMPR2, IRF4, KIRREL1, KIAA0040, RPN2, SMAD9, ARNT2, DGCR8, PEA15, VPS26B, UBE2V1, INA, PDE8A, NFE2L1, ADNP,
H2AZ1, ARID2, HINT3, MED14, MTERF4, ECT2, ASAH1, ADAM19, CELSR2, STRADA, ATRN, MYCBP2, PDLIM5, AC093512.2, MMP3, HOXA13, SH3BP2, TCIM, NET1, CDK8, SYNPO, ANTXR2, DUSP2, HIPK1, GRK4,
USP22, DGKE, AC025283.2, THY1, ZFP36L1, LRR1, MAL2, BMP1, TMEM181, HMGCR, C1orf115, PAPPA, SHQ1, PRKX, ATP6AP1, PCSK6, HNRNPL, WARS2, TGIF1, THSD4, PRR11, UBXN2B, DDX3Y, DNAJB5, GPT2,
PRR14L, DAGLA, YOD1, TLCD4, CRY2, RAPH1, IRS1, NELFCD, SLC29A4, AL441992.2, DPYSL2, RAPGEF2, NUP133, CDH11, ATAD3A, KDM6A, PIKFYVE, ZNF708, PRDM4, LOX, ADORA2B, SERTAD2, ETNK1, FBXO28, AMD1,
RPA2, OGG1, XPO1, STX7, STOM, TOP1, DLAT, FAM107A, MINPP1, SHANK2, ST6GALNAC3, DIAPH1, GOLGA4, ZBTB37, SPRY2, EEIG2, HBEGF, THRB, CBL, ACAA2, PGBD5, CDS1, POLR3A, BLOC1S5-TXNDC5, LDLRAP1,
DYNLL2, DCBLD1, CASP2, DLG3, AP001931.2, TULP4, GGNBP2, RRAGD, SLC22A23, CBFB, PDK4, CPEB2, VSIG10, KIAA0232, CCDC117, ZDHHC23, MRPL49, HNRNPA1, TOR1A, APOL6, POLR2J, PSME3, TSPYL4, GET4, COX15,
CTDSP2, ARID5B, MAPK9, PAN3, FRYL, DNM3, KMT5A, TSPAN1, N4BP2, TUSC2, USP24, PRMT2IP, PPP6C, CPSF2, MAN1A1, RRP36, GPD2, MED13L, PAK2, ADGRA3, DIXDC1, SLC46A3, PSKH1, UBE2D3, CNOT11,
STX2, HIP1, GARRE1, SLC36A4, TMSB10, EDIL3, BMI1, DES, ENTREP3, FZD7, LARP4, NUCKS1, PWWP3A, ZBTB47, MED23, WDR43, GMFB, RGS4, HOXC11, TRIM59, TENT5A, ELL2, CCND2, RFX3, NOP10,
RNF182, ZNF470, TUBGCP3, GDA, MGA, PFKL, NMB, PHF19, SNN, DNAJB9, FADD, VAPB, ATP1A2, PPP4C, TNRC6A, SESN2, MAP3K8, TMEM101, TBC1D2B, HNRNPF, SRPK2, DEPP1, USP45, CEP192, STAT1,
CENPQ, STEAP2, PRKAB1, DNAJC16, RXRA, RAPGEF5, HMGXB4, RDH14, PCBD1, ZRANB2, ARHGAP21, IQCE, IL16, HIC2, NCKAP1, SLC1A2, SYS1, ANKRD17, CAP1, CRNKL1, KRAS, AHSG, RCC2, GTPBP10, NEBL,
COL5A1, EGFL7, ASIC1, PVR, GRAMD1B, ZNF81, XRCC2, CDON, GAREM1, RFXAP, TMEM9B, CTR9, NPTN, LAPTM4B, ITGA8, ZNF621, SUN1, ESYT1, ERLEC1, SYDE1, NCOA6, TMEM250, SLC37A3, GALNT7, RPL13,
ICE1, SMCHD1, WDR36, HSD17B12, CLOCK, GATA3, ARK2N, PLCH1, ZNF329, GATD1, SLC23A2, ALB, LIN7A, ZBTB43, MTRR, BBC3, DVL2, ZNF644, UXS1, CUL5, FAM47E-STBD1, CPEB3, ITSN2, MTCL2, OSBPL11,
RNF215, MARCKSL1, HSPG2, CELF2, MPDU1, KCNK1, DNMBP, NECTIN2, MSI2, CALB2, RAVER2, DCPH1, ARFGEF2, PANK1, LMAN2L, OXSR1, SIPA1L3, CDR2, EIF2S3, CTSL, UBE4A, ANXA2, PDE3B, MME, MAP2,
NR2F6, GPC4, COG3, HCLS1, SCARB1, EMP1, URGCP, NUDT21, ELAPOR1, TSPYL1, NADK, SPEN, PPM1H, EPS15, TMEM121B, PSPC1, TTN, HMBOX1, PRKCB, PLXNA2, GCC2, DGCR2, CTTN, ZFP36L2, APLP2,
ATF6, CAMK2A, HNRNPC, CAND1, PHLDA1, GNS, FNDC3A, ZMYND8, MAPK10, ATP5MC3, RAP2A, MADD, MORC3, GPATCH2, VAV2, ZNF146, INIP, SLC11A2, NSD1, TWSG1, GYS1, PEBP1, UBE2Q1, ANKIB1, HOXD13,
MSN, NUS1, TIAL1, THAP1, SIX1, MOSMO, ALDH5A1, PRAG1, PRKDC, ZDBF2, MAPK14, CDC42EP3, EDEM1, HSPD1, SLC39A11, SLIT2, KDM3B, EGR1, LMLN, COPZ1, PTCH1, LAMB1, FUBP3, PDE1A, HECA,
MEGF9, MIER3, FBXO17, ZNF440, ENAH, UGCG, DDHD2, KIF21A, THOC5, RAB5A, SAV1, NRXN3, CERT1, HOXC6, SEH1L, N4BP1, SLITRK5, TOR3A, MDN1, ATRNL1, BRD8, SPTBN1, PHB1, GPR161, GSE1,
C1R, LIN9, EDA, PIP5K1C, CBLB, WASL, MSTO1, PPFIBP1, STK10, GATA2, MREG, CDC14B, BLTP3A, KCTD21, SNRNP27, IPO8, SETD7, KLF6, ANP32E, SEC22A, LPL, TNS3, DDAH1, PNRC2, DENND11,
FZD5, RYK, SUMO3, ZNF124, MIDN, MUCL1, DIABLO, SNRPC, MAGT1, QKI, SLC6A8, AC244197.3, FAM222B, NUP210, FGD4, GPSM2, PET117, PDIA5, CCT3, ZCCHC24, SPOUT1, SH3PXD2B, UVRAG, MTMR7, CIC,
CAVIN2, SPIDR, PTCD3, GATAD2A, C6orf120, MEIS2, NRP2, FOXN2, BCAS3, NUP43, PIP4K2B, B4GALT6, CYRIB, ITGA5, ZNF436, LASP1, USP25, ZDHHC7, RBBP5, NAAA, NOVA1, PRDX6, VMA12, CADM1, LDHA,
KIF1A, GRB10, DCAF10, NPTX1, RMND5A, PDPR, PCDH9, EDEM3, C5orf22, SKP1, LPP, ID3, FAM20B, NFIL3, FOSL2, CEP135, HAS2, SSR3, TRERF1, ATP6V1A, ALG8, CXADR, BTRC, FAM241A, NCK1,
CDC25B, NXF1, SH3PXD2A, AC013489.1, SEMA6A, CABLES2, NUP153, RCHY1, RRM2, EPHA2, SMPD4, UBXN7, TMEM50A, CD2AP, NIPA1, PFKFB4, SRSF6, IBA57, BTG1, MAGI3, YEATS4, MAML2, RYBP, PCDH10, CCNT1,
RC3H1, TRMT61A, EPB41L1, APOO, ACVR2A, BSN, ZIC5, SERPINH1, TMEM126B, SERTAD4, ZNF561, BX470111.1, NCEH1, BOD1L1, ZNF518A, GFOD1, CTDSPL, ABHD10, FAM217B, GXYLT1, SLC39A9, CDYL, TET3, CDH13, ATP11A,
TMPO, CAPN15, VPS18, LGR4, ST8SIA5, STK4, BRK1, ANKS1A, RREB1, ZFX, RBM38, CNR1, PRPF38A, RPL19, BEND3, EPB41, SSH1, FILIP1, MARCKS, LDLR, CD99L2, KLHDC3, BET1L, SMAD1, LIMK2,
GMPS, STARD7, ARHGEF39, AC015813.2, SH3KBP1, MBTPS1, ASB7, FXYD6, EEF1A1, DCP1A, PRX, GNPNAT1, PISD, CDH5, TTPAL, PDIK1L, SRGAP3, LCOR, SUGP2, CREB3L2, MAFK, AEN, ESPNL, KCTD12, TATDN3,
ARHGAP12, CERS6, BBX, KSR1, DOT1L, ZBTB34, RGS2, SLC4A10, NPC1, ZNF614, SLC35A5, ARF6, VGF, TAX1BP3, ZNF780B, NDUFA10, CLSTN2, RCAN2, PRKAR1A, POPDC1, DET1, NIPAL3, GFPT1, ATAD3B, FAM110B,
PYCR2, PDGFRB, PLEKHG3, CHLSN, NDUFAF6, GSK3B, TFAM, CDK12, PRAF2, AL138752.2, MRS2, ZNF253, CNST, ZFAND6, TGFBR3, SBK1, ULBP3, SNAPIN, RFC1, CSRNP1, CDC50A, CRMP1, SYBU, DYRK2, EXPH5,
DUSP16, ENTPD6, NECAB1, JOSD1, AP1S2, HIC1, BTBD2, MET, USP9X, PTGER4, SURF4, IFNAR1, SHC1, ZNF624, ACSL3, HGH1, PPP1CB, FASN, CD59, RIT1, GFM1, GAS6, AMOTL1, LARP4B, MFN1,
ADAMTSL1, CD44, RBPMS2, BUB1, TMCC1, WASF1, SOX4, PCGF2, POGK, ZNF12, PAFAH2, MBD2, LIPA, TRDN, RND3, EI24, YAP1, OPCML, GNB1, LRBA, LMNA, NAPB, SLC38A7, ZNF226, AC048338.2,
MBD3, FBXO33, COA6, RASAL2, TMX1, PPIF, ZCCHC14, ECE1, ARRDC4, VPS13A, MOB1B, RCAN1, WSB2, ZNF141, CTNNB1, MICAL2, FGD6, SATB2, ARPC4, HOXA10, BEX3, TIMM10B, BRWD3, ZHX3, ZNF579,
CLSTN1, CDR2L, RAB21, UBXN4, TTC9, HHIP, EPS8, INTS6, UNG, ISL1, WWC2, CTU1, SUSD6, SELENOI, AGO2, SLC9A7, TMEM87A, SMURF1, FBXW8, NIP7, ARL4C, RIMS4, KATNAL1, CYP1B1, LRRC14,
ARL4D, UBE2K, KIDINS220, FBXL20, ERG, MOAP1, RAP1B, NUAK1, ARID1B, AMMECR1, RNF146, CSRP2, APOOL, POLR1A, TTC14, PLXND1, ZNF462, UBN2, UBE2QL1, ELMO1, PCK2, LUZP1, TRAF3, ZFP82, PWWP2B,
MIGA2, CKAP4, M6PR, EVL, EIF3B, HOXA5, RTF1, RMI2, PPARGC1B, WDFY1, C14orf132, ARFGEF1, CALR, MIER2, NFKBIA, UQCC3, IRX3, ERO1A, TMEM43, RPL24, IRF2BP2, CNTLN, SLX9, FGFBP3, SMC5,
CPD, KMT2C, SLC35B4, DAZAP1, MED28, CAPZA1, DST, ACTR6, BNIP2, ASAP1, KANK2, ATAD2, FLRT3, SLC35F5, TERF2IP, GALNT5, PPA1, NABP1, TPM3, NKX2-4, RBM12, SLC36A1, CCNI, CAV1, GDAP1,
ATL3, NEO1, TLE3, PLEKHJ1, BCOR, TRAPPC8, GNE, SORBS2, TBC1D16, DNAJC5, FHIP2A, ARHGEF12, FAM78A, RNF38, LAMTOR4, DYNLT1, ARIH1, AHCTF1, NEMP1, TAF2, WDR47, DZIP1L, E2F3, URB2, TROAP,
EDRF1, NIPA2, ZBTB41, AGFG1, FAM222A, GRK3, ZBTB33, CBX1, DDI2, GK5, GAPVD1, NFAT5, MRPS16, DFFA, KPNB1, STYX, PTPA, RAB3GAP1, GRSF1, EXOSC7, SNRPB, KMT5C, INO80D, PTPRJ, TXLNA,
RAN, ACER2, IVNS1ABP, SMG7, DPH1, PNMA6A, SLC1A3, SRP72, FAM171A1, RBM7, CCDC88C, FAM107B, PITPNA, ATF2, SOAT1, ABCA1, TCF4, ACAP2, S100A16, SP2, PRICKLE2, PHYHIPL, CCDC149, KANSL3, MINDY3,
CHD7, NR6A1, SGTA, SWAP70, RSF1, TMX2, PRPF19, PPME1, ZNF460, IKZF2, ADO, CUL4B, FAM234B, BRCC3, TMEM254, UNC13A, CFL2, TNKS2, RMND5B, RABGAP1, RPS6KB1, SYNCRIP, SNX11, RNF144A, AIMP2,
CCNK, SPR, NAA60, PNISR, PSEN1, SLC35F1, ABHD6, TPT1, POLR3D, NIPSNAP2, DENND2C, SNAP23, SDHAF1, FSTL3, SFXN4, WDCP, AC048338.1, SSX2IP, B4GALT5, PATZ1, MTCL1, SBNO1, ITCH, OPA3, ITGB1,
C11orf58, EPHB1, CNEP1R1, ADARB1, CALCRL, DOCK1, QPRT, ALDH9A1, MEAK7, UBR3, HS6ST3, PTPRT, ID2, RAB4B, SEMA4C, ALCAM, PDE3A, MYH9, CCN1, TAF8, CCDC50, RAB39B, TYW3, ITGA3, LIN7C,
TMBIM6, GNG13, TMA7, AKT3, ZFYVE21, HIVEP2, PLAGL2, TXNDC5, NRBP1, UGT8, E2F7, ETS1, GLOD4, CCDC47, RAI14, TMEM164, SUSD1, RFC3, MRPL14, INPPL1, UHMK1, NOVA2, STK40, DHX15, URI1,
C5orf15, KDM3A, CMTR2, EIF2AK4, CDK14, ZNF500, SATB1, MATCAP2, PIP5K1A, PID1, DIPK1A, PLPPR4, MRPL42, SBF2, EIF4EBP2, ZNF627, HOXB8, SEL1L, CPT1A, GAB1, RNF213, ALDH1L2, DDX6, MOCS3, PMEPA1,
TMED7, MYLIP, TGOLN2, ZNF655, FGF13, SUV39H1, ZDHHC17, PURB, BRWD1, GTF3C5, APPBP2, RASA2, CX3CL1, WNT5A, TOPBP1, HACE1, SNAP29, TOR2A, CAMTA2, LONP2, EPHA4, MTMR1, SRP9, PNPLA6, MAP2K1,
TRIM2, ZNF84, GLTP, PEX5L, BCL7A, MAVS, SGPP1, OLA1, CMTM4, FAM120A, CAPRIN2, SEMA3B, FEZ2, ATG2A, PALS1, EZH2, UQCC6, SNRPN, TIE1, NTN1, MTPN, ERMP1, EDARADD, RMDN3, PRTG,
HCFC1, PSAP, GPR107, CHMP2B, NDUFA5, CNN3, RPN1, ZNF134, EXTL3, C2CD2L, ERG28, PDE7B, SLC6A15, WDR45B, CLIC4, MKI67, FAS, TLK2, MTERF1, ZNF207, FBXO31, TRIM23, RNPEP, DOHH, PBX1,
AP1G1, ATP5MJ, PDPK1, NLK, ZFHX4, GTF2F1, PDLIM1, C2CD2, KPNA1, ZFAND5, ALDH4A1, KIAA0319L, GLCCI1, SLC31A1, MICU3, KLF9, SARAF, CSF1, TEX2, LIMK1, AGGF1, RAB15, RAB3B, STEAP4, SIX4,
KLHDC10, SEC11A, ARMC8, TOMM6, GCNT2, OGA, SRSF1, STMN2, SEC24C, MAP3K9, ZFY, MTSS2, ETAA1, RNF103, DDX5, CLK2, ZNF652, HIPK3, NTRK2, ABHD17B, PPP1R2, TBL2, RAB14, SLC7A5, ARK2C,
HBP1, ZNF431, ZNF24, RFC4, SEC62, FAM199X, ARL5A, BLOC1S5, MBTD1, ZNF619, S100PBP, RGS16, PLAU, TXLNG, DAAM1, NPLOC4, RPS6KA4, DAB2IP, AC091167.2, RAB3D, NSA2, SUMO2, API5, SPATA2, SYT1,
RO60, PHACTR2, ZNF211, DCAF12, SIK1, SECISBP2L, NAP1L3, NCOA2, MAGEF1, VPS35, SLC7A1, CRKL, NUMB, HSPH1, RIMS3, PCDH18, UBE4B, THRA, ARSJ, SLC16A14, UHRF2, MAIP1, UBXN2A, RNF111, RARG,
B4GALT1, FOSL1, SNU13, GTF2A1, AGAP3, JADE1, AFF4, PSD3, DCTN4, FJX1, SYT4, LATS1, AAGAB, HDHD2, ADAMTS1, MAZ, NPAS3, WDR35, ESYT2, VGLL4, ZBTB11, TBL1X, SRP14, VEGFC, TYRO3,
DCLK1, BLOC1S6, PKP4, GPR174, AL139300.1, TGIF2, SDC2, RIMS2, MARCHF7, SNUPN, DYRK3, EXOC2, SUCO, KATNBL1, DNAJC13, DNM1, CAMTA1, SMOC2, ITM2C, SP1, SLC25A25, CASC3, ANKRD52, CCNJ, EHD1,
USP42, ILF3, ADAM9, MIA-RAB4B, ZBTB10, SOWAHC, ABCA5, CD83, TXNIP, AK4, KDM5C, FBXL2, VANGL2, SNX25, HMCN1, DCP2, POGZ, CRYZ, RPRD1B, DDX54, MTG2, KMT2A, TNFAIP3, ARL2BP, AC013477.1,
TBC1D24, RUNX1T1, PDGFRA, GPD1L, SDR39U1, GRPEL2, USF3, EFCAB14, PIK3C3, PIK3C2B, EPHB2, SAMD8, ST8SIA3, NCAM1, SLC5A3, MACIR, AL049650.1, POP1, NME1, PBXIP1, PHF20, ROCK1, NFIA, RAB11FIP1, G3BP2,
RALYL, CAMK2D, KMT2E, CIAO1, TFRC, SRP68, FAM219B, MTF2, NCOA5, LRRC1, ABLIM1, OAF, NR3C1, ZMPSTE24, NR2C2AP, GGCT, ARHGEF11, IKZF5, TLCD3A, NRAS, AC022414.1, FAM193B, SGMS1, FASTKD5, PLEKHG6,
VPS26A, NFE2L2, OLFM3, RASSF8, PPP3R1, OSTM1, BAG2, SMIM13, TRAK1, EML1, TMEM41B, LARP1, EXOC5, RAE1, KRR1, SFRP1, TMTC3, ROCK2, USB1, TOMM5, USP46, FBRSL1, UNC45A, ZMAT3, HMGCS1,
SETD5, ABITRAM, SUB1, PGM1, KCTD20, PXN, PXDN, REEP3, ZBTB39, KAT14, MKRN3, FBXO46, ABL1, IPMK, PIK3CA, WDR1, GNG4, FBXO3, SOX11, CDC42, TTC3, ZNF148, NFYB, FOXJ3, IER5,
BNIP3L, JMJD1C, BLCAP, F11R, ZNF562, SAPCD2, KDM4B, TBC1D4, CREBRF, TMED10, TRIM5, CFLAR, ONECUT2, GLRX5, EPB41L5, AL445524.2, IL24, ARHGAP19, KCND2

microRNA: hsa-miR-27b-3p
